positive regulation of osteoblast proliferation
Homo sapiens, Harmonizome dataset GO Biological Process Annotations 2015

Any process that activates or increases the rate or extent of osteoblast proliferation. (Gene Ontology, GO_0033690)

Link: http://amigo.geneontology.org/amigo/term/GO:0033690
Set type: biological process

Genes (10):
- ITGAV (integrin subunit alpha V)
- SOX8 (SRY-box transcription factor 8)
- ABL1 (ABL proto-oncogene 1, non-receptor tyrosine kinase)
- CCN1 (cellular communication network factor 1)
- HPSE (heparanase)
- LRP5 (LDL receptor related protein 5)
- GATA1 (GATA binding protein 1)
- LTF (lactotransferrin)
- BMP2 (bone morphogenetic protein 2)
- CTHRC1 (collagen triple helix repeat containing 1)
